# Parkinsons Disease Pathway(Homo sapiens)

Organism: Homo sapiens
Source: Harmonizome dataset WikiPathways Pathways 2014
Set type: pathway

Genes (40):
- CASP2 (caspase 2)
- UBE2G1 (ubiquitin conjugating enzyme E2 G1)
- CASP9 (caspase 9)
- CASP6 (caspase 6)
- PRKN (parkin RBR E3 ubiquitin protein ligase)
- PINK1 (PTEN induced kinase 1)
- SYT11 (synaptotagmin 11)
- APAF1 (apoptotic peptidase activating factor 1)
- CYCS (cytochrome c, somatic)
- MAPK12 (mitogen-activated protein kinase 12)
- UBA7 (ubiquitin like modifier activating enzyme 7)
- UCHL1 (ubiquitin C-terminal hydrolase L1)
- UBE2G2 (ubiquitin conjugating enzyme E2 G2)
- MAPK11 (mitogen-activated protein kinase 11)
- UBB (ubiquitin B)
- PARK7 (Parkinsonism associated deglycase)
- GPR37 (G protein-coupled receptor 37)
- CCNE1 (cyclin E1)
- EPRS1 (glutamyl-prolyl-tRNA synthetase 1)
- SEPTIN5 (septin 5)
- UBE2L6 (ubiquitin conjugating enzyme E2 L6)
- UBA1 (ubiquitin like modifier activating enzyme 1)
- MAPK13 (mitogen-activated protein kinase 13)
- SLC6A3 (solute carrier family 6 member 3)
- GP1BB (glycoprotein Ib platelet subunit beta)
- UBE2J1 (ubiquitin conjugating enzyme E2 J1)
- CCNE2 (cyclin E2)
- DDC (dopa decarboxylase)
- MIR5193 (microRNA 5193)
- UBE2L3 (ubiquitin conjugating enzyme E2 L3)
- SNCA (synuclein alpha)
- ATXN2 (ataxin 2)
- HTRA2 (HtrA serine peptidase 2)
- UBE2J2 (ubiquitin conjugating enzyme E2 J2)
- MAPK14 (mitogen-activated protein kinase 14)
- CASP3 (caspase 3)
- LRRK2 (leucine rich repeat kinase 2)
- CASP7 (caspase 7)
- SNCAIP (synuclein alpha interacting protein)
- TH (tyrosine hydroxylase)

Link: http://www.wikipathways.org/instance/WP2371_r84649
